Set: PMC3430588-1477-3155-10-16-S6.pdf-22-ZNF268 ZNF268
Species: Homo sapiens
Database: Enrichr library Rummagene transcription factors
Study: PMC3430588
Set type: gene sets mined from supplementary tables of open-access papers
Resource: https://rummagene.com/

Genes (23):
- ARHGAP12 (Rho GTPase activating protein 12)
- ARPC3 (actin related protein 2/3 complex subunit 3)
- BDKRB2 (bradykinin receptor B2)
- COL15A1 (collagen type XV alpha 1 chain)
- CRACD (capping protein inhibiting regulator of actin dynamics)
- FGF7 (fibroblast growth factor 7)
- HBA1 (hemoglobin subunit alpha 1)
- HBA2 (hemoglobin subunit alpha 2)
- HERPUD1 (homocysteine inducible ER protein with ubiquitin like domain 1)
- LAT2 (linker for activation of T cells family member 2)
- OR7E24 (olfactory receptor family 7 subfamily E member 24)
- RAB15 (RAB15, member RAS oncogene family)
- RASGRP4 (RAS guanyl releasing protein 4)
- RORA (RAR related orphan receptor A)
- SCFD1 (sec1 family domain containing 1)
- SH3TC2 (SH3 domain and tetratricopeptide repeats 2)
- STK40 (serine/threonine kinase 40)
- TESMIN (testis expressed metallothionein like protein)
- TRAF5 (TNF receptor associated factor 5)
- USP36 (ubiquitin specific peptidase 36)
- ZFP36L2 (ZFP36 like 2 zinc finger CCCH-type)
- ZNF557 (zinc finger protein 557)
- ZNF558 (zinc finger protein 558)
